Streptomyces lividans: curated Gene Ontology annotations
Source: UniProt-GOA
Evidence codes: EXP inferred from experiment; IDA direct assay; IPI physical interaction; ISS sequence or structural similarity

UDP-glucose:hexose-1-phosphate uridylyltransferase activity (molecular function, GO:0008108)
- galT (Galactose-1-phosphate uridylyltransferase): enables, ISS

aminodeoxychorismate synthase activity (molecular function, GO:0046820)
- pabB (Aminodeoxychorismate synthase component 1): enables, ISS
- P27627 (Aminodeoxychorismate synthase component 2): enables, ISS

beta-ketoacyl-acyl-carrier-protein synthase III activity (molecular function, GO:0033818)
- fabH (Beta-ketoacyl-[acyl-carrier-protein] synthase III): enables, EXP PMID:11732905

identical protein binding (molecular function, GO:0042802)
- kcsA (pH-gated potassium channel KcsA): enables, IPI with UniProtKB:P0A334 PMID:17922011; enables, IPI with UniProtKB:P0A334 PMID:17922012; enables, IPI with UniProtKB:P0A334 PMID:18443286

magnesium ion binding (molecular function, GO:0000287)
- pabB: enables, ISS

mercury (II) reductase (NADP+) activity (molecular function, GO:0016152)
- merA (Mercuric reductase): enables, ISS

methylenetetrahydrofolate reductase (NADH) activity (molecular function, GO:0106312)
- metF (5,10-methylenetetrahydrofolate reductase): enables, ISS

quinol-cytochrome-c reductase activity (molecular function, GO:0008121)
- qcrB (Cytochrome bc1 complex cytochrome b subunit): enables, ISS

tripeptide aminopeptidase activity (molecular function, GO:0045148)
- tap (Tripeptidyl aminopeptidase): enables, IDA PMID:7487044

proteolysis (biological process, GO:0006508)
- tap: involved in, IDA PMID:7487044

tetrahydrofolate biosynthetic process (biological process, GO:0046654)
- pabB: involved in, ISS
- P27627: involved in, ISS

extracellular region (cellular component, GO:0005576)
- tap: located in, IDA PMID:7487044
